mitochondrial ribosome
Homo sapiens, Harmonizome dataset GO Cellular Component Annotations 2023

A ribosome found in the mitochondrion of a eukaryotic cell; contains a characteristic set of proteins distinct from those of cytosolic ribosomes. (Gene Ontology, GO_0005761)

Link: http://amigo.geneontology.org/amigo/term/GO:0005761
Set type: cellular component
Association: gene-cellular component associations from curated gene annotations
Measurement: association by literature curation

Genes (23):
- MRPL11 (mitochondrial ribosomal protein L11)
- MRPL13 (mitochondrial ribosomal protein L13)
- MRPL14 (mitochondrial ribosomal protein L14)
- MRPL18 (mitochondrial ribosomal protein L18)
- MRPL20 (mitochondrial ribosomal protein L20)
- MRPL28 (mitochondrial ribosomal protein L28)
- MRPL34 (mitochondrial ribosomal protein L34)
- MRPL35 (mitochondrial ribosomal protein L35)
- MRPL37 (mitochondrial ribosomal protein L37)
- MRPL39 (mitochondrial ribosomal protein L39)
- MRPL40 (mitochondrial ribosomal protein L40)
- MRPL43 (mitochondrial ribosomal protein L43)
- MRPL48 (mitochondrial ribosomal protein L48)
- MRPL49 (mitochondrial ribosomal protein L49)
- MRPL51 (mitochondrial ribosomal protein L51)
- MRPL57 (mitochondrial ribosomal protein L57)
- MRPL9 (mitochondrial ribosomal protein L9)
- MRPS12 (mitochondrial ribosomal protein S12)
- MRPS14 (mitochondrial ribosomal protein S14)
- MRPS22 (mitochondrial ribosomal protein S22)
- MTG1 (mitochondrial ribosome associated GTPase 1)
- MTG2 (mitochondrial ribosome associated GTPase 2)
- NDUFA7 (NADH:ubiquinone oxidoreductase subunit A7)
